autosomal recessive limb-girdle muscular dystrophy type 2E
Xenopus tropicalis, Alliance of Genome Resources disease annotations

An autosomal recessive limb-girdle muscular dystrophy that has material basis in homozygous or compound heterozygous mutation in the gene encoding beta-sarcoglycan (SGCB) on chromosome 4q12.

Identifier: DOID:0110279
Synonyms: autosomal recessive limb-girdle muscular dystrophy 4; beta-sarcoglycan limb-girdle muscular dystrophy; beta-sarcoglycanopathy; LGMD2E; LGMDR4; limb-girdle muscular dystrophy due to beta-sarcoglycan deficiency
Parent terms: is a autosomal recessive limb-girdle muscular dystrophy
Evidence codes: IEA electronic annotation

Associated genes (1):
- sgcb (sarcoglycan beta): implicated via orthology, IEA based on SGCB (Hsa), Sgcb (Mmu)
